Organism: Bos taurus
Source: Gene Ontology annotations
Aspect: biological process
Evidence codes: IBA biological aspect of ancestor; IEA electronic annotation; ISS sequence or structural similarity

Genes annotated directly (5):
- SLC25A35 (solute carrier family 25 member 35): involved in, ISS
- GK5 (glycerol kinase 5): involved in, ISS; IBA
- GK (glycerol kinase): involved in, ISS; IBA
- GK2 (glycerol kinase 2): involved in, IBA
- PCK2 (phosphoenolpyruvate carboxykinase 2, mitochondrial): involved in, IEA

GO term: glycerol-3-phosphate biosynthetic process
The chemical reactions and pathways resulting in the formation of glycerol-3-phosphate, a phosphoric monoester of glycerol.
Identifier: GO:0046167
Synonyms: glycerol-3-phosphate anabolism; glycerol-3-phosphate biosynthesis; glycerol-3-phosphate formation; glycerol-3-phosphate synthesis
Parent terms: is a glycerol-3-phosphate metabolic process; is a organophosphate biosynthetic process; is a carbohydrate derivative biosynthetic process
